Organism: Homo sapiens
Source: Harmonizome
Sets of proteins targeted by drugs by data aggregation

## SHA 68R
Genes: NPSR1

## PYRANTEL PAMOATE
An organic molecular entity that has formula C23H16O6.C11H14N2S. (Chemical Entities of Biological Interest Ontology, CHEBI_8655)
Genes: GALK1, USP1, MAPT, VDR

## CYSTEAMINE HYDROCHLORIDE
Genes: SST, CFTR, MAPT, VDR, EHMT2

## TRXR1 INHIBITOR 6A
Genes: TXNRD1

## ONO-4057
Genes: LTB4R

## PSB-17365
Genes: GPR84

## TERN-101
Genes: NR1H4

## DOXYLAMINE SUCCINATE
Genes: HRH1

## MYRISTIC ACID
A straight-chain, fourteen-carbon, long-chain saturated fatty acid mostly found in milk fat. (Chemical Entities of Biological Interest Ontology, CHEBI_28875)
Genes: FFAR4, FFAR1, PPARA

## PI1
Genes: NPSR1

## COMPOUND 16 [PMID: 31525966]
Genes: PRF1

## MDX-1342
Genes: CD19

## COMPOUND 1 [PMID: 31465224]
Genes: PKM

## VONICOG ALFA
Genes: VWF

## 6E11
Genes: RIPK1

## METHAPYRILENE
Genes: CYP2D6

## 6-IODO-NORDIHYDROCAPSAICIN
Genes: TRPV1

## PSB-6426
Genes: ENTPD2

## PIMECROLIMUS
Genes: PPP3CA, FKBP1A, MTOR

## COMPOUND 1A [PMID: 18573659]
Genes: UTS2R, CYP3A4

## CLOPIDOGREL BISULFATE
Genes: P2RY12

## SKF-38393
Genes: DRD5, DRD1

## 2MESADP
Genes: P2RY13, P2RY1, P2RY12

## PD164333
Genes: EDNRA

## METHYLNALTREXONE BROMIDE
Genes: OPRM1

## OZAGREL
Genes: TBXAS1

## AESCULIOSIDE IVC
Genes: TOP1

## GAL-B2-C14
Genes: GALR1, GALR2

## NN-DIMETHYL-D-ERYTHROSPHINGOSINE
Genes: TRPM3

## GALP(3-32) (HUMAN)
Genes: GALR1, GALR2


Collection: DGIdb Drug Targets 2026
